Organism: Homo sapiens
Source: MSigDB 2026.2.Hs, GO cellular component

Members (88):
- KIF1C (kinesin family member 1C)
- SYBU (syntabulin)
- AP3M2 (adaptor related protein complex 3 subunit mu 2)
- ARL8B (ARF like GTPase 8B)
- WASF1 (WASP family member 1)
- TRAK1 (trafficking kinesin protein 1)
- CHRNA2 (cholinergic receptor nicotinic alpha 2 subunit)
- CDKL5 (cyclin dependent kinase like 5)
- KIF3B (kinesin family member 3B)
- FMR1 (fragile X messenger ribonucleoprotein 1)
- ARMCX3 (armadillo repeat containing X-linked 3)
- NEFL (neurofilament light chain)
- KIFAP3 (kinesin associated protein 3)
- GRIK2 (glutamate ionotropic receptor kainate type subunit 2)
- KIF4A (kinesin family member 4A)
- HDAC6 (histone deacetylase 6)
- TRAK2 (trafficking kinesin protein 2)
- ARMCX1 (armadillo repeat containing X-linked 1)
- HNRNPAB (heterogeneous nuclear ribonucleoprotein A/B)
- DTNBP1 (dystrobrevin binding protein 1)
- BAIAP2 (BAR/IMD domain containing adaptor protein 2)
- MAP1A (microtubule associated protein 1A)
- AP3B1 (adaptor related protein complex 3 subunit beta 1)
- AP3M1 (adaptor related protein complex 3 subunit mu 1)
- ACTR10 (actin related protein 10)
- EIF4EBP2 (eukaryotic translation initiation factor 4E binding protein 2)
- AP3S1 (adaptor related protein complex 3 subunit sigma 1)
- BLOC1S1 (biogenesis of lysosomal organelles complex 1 subunit 1)
- MAPT (microtubule associated protein tau)
- MGARP (mitochondria localized glutamic acid rich protein)
- RAB17 (RAB17, member RAS oncogene family)
- STAU1 (staufen double-stranded RNA binding protein 1)
- KIF1A (kinesin family member 1A)
- BLOC1S5 (biogenesis of lysosomal organelles complex 1 subunit 5)
- GRIK3 (glutamate ionotropic receptor kainate type subunit 3)
- BLOC1S2 (biogenesis of lysosomal organelles complex 1 subunit 2)
- BLOC1S3 (biogenesis of lysosomal organelles complex 1 subunit 3)
- DYNC1H1 (dynein cytoplasmic 1 heavy chain 1)
- HSBP1 (heat shock factor binding protein 1)
- ABHD13 (abhydrolase domain containing 13)
- BLOC1S4 (biogenesis of lysosomal organelles complex 1 subunit 4)
- ZC3H14 (zinc finger CCCH-type containing 14)
- KIF5B (kinesin family member 5B)
- KIF1B (kinesin family member 1B)
- NETO1 (neuropilin and tolloid like 1)
- ARMC10 (armadillo repeat containing 10)
- AP3D1 (adaptor related protein complex 3 subunit delta 1)
- PAFAH1B1 (platelet activating factor acetylhydrolase 1b regulatory subunit 1)
- MAPK8IP3 (mitogen-activated protein kinase 8 interacting protein 3)
- HIP1R (huntingtin interacting protein 1 related)
- STAU2 (staufen double-stranded RNA binding protein 2)
- KIF17 (kinesin family member 17)
- MAP2K1 (mitogen-activated protein kinase kinase 1)
- OPA1 (OPA1 mitochondrial dynamin like GTPase)
- SOD1 (superoxide dismutase 1)
- TRIM46 (tripartite motif containing 46)
- RAB21 (RAB21, member RAS oncogene family)
- AP3S2 (adaptor related protein complex 3 subunit sigma 2)
- ARL8A (ARF like GTPase 8A)
- KIF5C (kinesin family member 5C)
- TMEM108 (transmembrane protein 108)
- ARMCX2 (armadillo repeat containing X-linked 2)
- DLG4 (discs large MAGUK scaffold protein 4)
- KIF21A (kinesin family member 21A)
- RAB27B (RAB27B, member RAS oncogene family)
- LRRK2 (leucine rich repeat kinase 2)
- ARC (activity regulated cytoskeleton associated protein)
- HAP1 (huntingtin associated protein 1)
- SPAST (spastin)
- KIFC2 (kinesin family member C2)
- PQBP1 (polyglutamine binding protein 1)
- NEFH (neurofilament heavy chain)
- HSPB1 (heat shock protein family B (small) member 1)
- DLG2 (discs large MAGUK scaffold protein 2)
- FLOT2 (flotillin 2)
- KIF3A (kinesin family member 3A)
- MAP2 (microtubule associated protein 2)
- BLOC1S6 (biogenesis of lysosomal organelles complex 1 subunit 6)
- HIF1A (hypoxia inducible factor 1 subunit alpha)
- ARMCX6 (armadillo repeat containing X-linked 6)
- HPCA (hippocalcin)
- DST (dystonin)
- SNAPIN (SNAP associated protein)
- ABHD12 (abhydrolase domain containing 12, lysophospholipase)
- AP3B2 (adaptor related protein complex 3 subunit beta 2)
- DYNLL1 (dynein light chain LC8-type 1)
- KIF5A (kinesin family member 5A)
- UHMK1 (U2AF homology motif kinase 1)

Gene list: GOCC_NEURON_PROJECTION_CYTOPLASM
neuron projection cytoplasm
Exact source: GO:0120111
